Curated Gene Ontology annotations of one organism
Evidence codes: ISS sequence or structural similarity

mitochondrial inner membrane (cellular component, GO:0005743)
- MT-CYB (Cytochrome b): located in, ISS

Organism: Noctilio leporinus
